nucleoside salvage
Escherichia coli K-12, Gene Ontology annotations

Any process which produces a nucleotide, a nucleobase linked to either beta-D-ribofuranose (ribonucleoside) or 2-deoxy-beta-D-ribofuranose (a deoxyribonucleotide), from derivatives of it without de novo synthesis.

Identifier: GO:0043174
Parent terms: is a nucleoside biosynthetic process; is a metabolic compound salvage
Child terms with annotated genes: purine ribonucleoside salvage (5); pyrimidine nucleoside salvage (1)
Aspect: biological process
Evidence codes: IEA electronic annotation

Genes annotated directly (1):
- yhhQ (queuosine precursor transporter): involved in, IEA

Further genes annotated to more specific terms (6):
- dgt (dGTP triphosphohydrolase)
- gsk (inosine/guanosine kinase)
- hpt (hypoxanthine phosphoribosyltransferase)
- xdhA (putative xanthine dehydrogenase molybdenum-binding subunit XdhA)
- xdhB (putative xanthine dehydrogenase FAD-binding subunit XdhB)
- xdhC (putative xanthine dehydrogenase)
